Structure: cephalopharyngeal skeleton
Species: Drosophila melanogaster
Database: Alliance of Genome Resources curated wild-type expression
Description: A group of connected sclerites of the anterior embryonic/larval digestive system (atrium, pharynx and dorsal pouch). The cibarial dilator muscles connect to the cephalopharyngeal skeleton to lift the roof of the pharynx and thereby widen its lumen (Jurgens, 1986).
Identifier: FBbt:00001845
Synonyms: cephalo-pharyngeal skeleton; CPS; larval head skeleton; mouth parts
Parent terms: is a cuticular specialization; part of embryonic head; part of larval head; part of larval digestive system
Child terms with annotated genes: mouth hook (4); hypostomal sclerite (1); pharyngeal sclerite (2)

Genes expressed here (5):
- Kal1 (Kallmann syndrome 1): (embryonic stage 15, RNA in situ) PMID:15533820
- krz (kurtz): (embryonic stage 17, northern) PMID:10880488
- mod (modulo): (embryonic stage 15, immunohistochemistry) PMID:1425581
- rtv (retroactive): (embryonic stage 16, RNA in situ) PMID:15844167; (embryonic stage 17, RNA in situ) PMID:15844167
- y (yellow): (embryonic stage 16, protein expression) PMID:1465112; (embryonic stage 17, transcript expression) PMID:2550760

Further genes annotated to more specific terms (7):
Msr-110, Thor, esg, Fkbp12, Scr, hry, per
